Organism: Homo sapiens
Source: Harmonizome dataset GeneSigDB Published Gene Signatures
Set type: PubMedID
Association: gene-PubMedID associations by PubMedID of publication reporting gene signature
Measurement: association by data aggregation

Genes (44):
- BCL2 (BCL2 apoptosis regulator)
- ETV5 (ETS variant transcription factor 5)
- GRP (gastrin releasing peptide)
- STK3 (serine/threonine kinase 3)
- ECT2 (epithelial cell transforming 2)
- USP13 (ubiquitin specific peptidase 13)
- LYN (LYN proto-oncogene, Src family tyrosine kinase)
- CDH10 (cadherin 10)
- RBBP8 (RB binding protein 8, endonuclease)
- ITGA4 (integrin subunit alpha 4)
- EXT1 (exostosin glycosyltransferase 1)
- CCN3 (cellular communication network factor 3)
- EIF5A2 (eukaryotic translation initiation factor 5A2)
- BCL6 (BCL6 transcription repressor)
- SKP2 (S-phase kinase associated protein 2)
- HAS2 (hyaluronan synthase 2)
- MYBL1 (MYB proto-oncogene like 1)
- HGF (hepatocyte growth factor)
- ZBTB35 (zinc finger and BTB domain containing 35)
- RLF (RLF zinc finger)
- TPR (translocated promoter region, nuclear basket protein)
- LRP1B (LDL receptor related protein 1B)
- MME (membrane metalloendopeptidase)
- GHR (growth hormone receptor)
- TM4SF1 (transmembrane 4 L six family member 1)
- PIK3CA (phosphatidylinositol-4,5-bisphosphate 3-kinase catalytic subunit alpha)
- MBIP (MAP3K12 binding inhibitory protein 1)
- TPD52 (tumor protein D52)
- MYC (MYC proto-oncogene, bHLH transcription factor)
- PTGS2 (prostaglandin-endoperoxide synthase 2)
- EPS15 (epidermal growth factor receptor pathway substrate 15)
- DPYD (dihydropyrimidine dehydrogenase)
- MYCL (MYCL proto-oncogene, bHLH transcription factor)
- MLF1 (myeloid leukemia factor 1)
- CDH12 (cadherin 12)
- SST (somatostatin)
- TP63 (tumor protein p63)
- PTHLH (parathyroid hormone like hormone)
- TNFSF10 (TNF superfamily member 10)
- DAB2 (DAB adaptor protein 2)
- E2F5 (E2F transcription factor 5)
- IL7 (interleukin 7)
- DCC (DCC netrin 1 receptor)
- TERC (telomerase RNA component)

Gene set: 16232197-Table2
Study: PMID:16232197
Link: http://genesigdb.org/genesigdb/signaturedetail.jsp?signatureId=16232197-Table2
